MP_INCREASED_MYOCARDIAL_FIBER_NUMBER
Mus musculus, MSigDB 2026.2.Mm, Mammalian Phenotype Ontology

increased number of the terminally differentiated, non-proliferative, cardiac muscle fibers, the multinucleated muscle cells of the heart

Exact source: MP:0006321

Members (9):
Abl1, Actc1dt, Cdkn1b, Emd, Hopx, Kras, Mtg1, Tmem11, Tnni3k
